Organism: Bos taurus
Source: Gene Ontology annotations
Aspect: molecular function
Evidence codes: IBA biological aspect of ancestor; IEA electronic annotation

Genes annotated directly (5):
- IFT56 (intraflagellar transport 56): enables, IBA; IEA
- IFT70A (tetratricopeptide repeat domain 30A): enables, IBA
- IFT70B (tetratricopeptide repeat domain 30B): enables, IBA
- KIF3B (kinesin family member 3B): enables, IEA
- KIFAP3 (kinesin associated protein 3): enables, IEA

GO term: intraciliary transport particle B binding
Binding to an intraciliary transport particle B (IFT B) complex.
Identifier: GO:0120170
Synonyms: intraciliary transport complex B binding; intraflagellar transport complex B binding; intraflagellar transport particle B binding
Parent terms: is a protein-containing complex binding
